Disease: Aplasia/Hypoplasia of the breasts
Species: Homo sapiens
Database: DisGeNET, all sources
UMLS: C4023911
Class: Finding

Score 0.1 to 0.3 (16):
- ACTB (actin beta)
- FSHR (follicle stimulating hormone receptor)
- NR5A1 (nuclear receptor subfamily 5 group A member 1)
- GLI2 (GLI family zinc finger 2)
- OTX2 (orthodenticle homeobox 2)
- POU1F1 (POU class 1 homeobox 1)
- PROP1 (PROP paired-like homeobox 1)
- SOX3 (SRY-box transcription factor 3)
- TP63 (tumor protein p63)
- HESX1 (HESX homeobox 1)
- BMP15 (bone morphogenetic protein 15)
- SPIDR (scaffold protein involved in DNA repair)
- PSMC3IP (PSMC3 interacting protein)
- MRPS22 (mitochondrial ribosomal protein S22)
- NUP107 (nucleoporin 107)
- LHX4 (LIM homeobox 4)
